# PMC7471622-mmc8.xlsx-Down In T2D beta-Unnamed 10

Organism: Homo sapiens
Source: Enrichr library Rummagene signatures
Set type: gene sets mined from supplementary tables of open-access papers
Resource: https://rummagene.com/

Labelled down (23):
- ADAMTS4 (ADAM metallopeptidase with thrombospondin type 1 motif 4)
- BGN (biglycan)
- COL4A1 (collagen type IV alpha 1 chain)
- CTSC (cathepsin C)
- DCBLD2 (discoidin, CUB and LCCL domain containing 2)
- DLC1 (DLC1 Rho GTPase activating protein)
- EDNRA (endothelin receptor type A)
- EHD2 (EH domain containing 2)
- FRMD6 (FERM domain containing 6)
- LHFPL2 (LHFPL tetraspan subfamily member 2)
- LTBP1 (latent transforming growth factor beta binding protein 1)
- MAP3K20 (mitogen-activated protein kinase kinase kinase 20)
- MNDA (myeloid cell nuclear differentiation antigen)
- NOTCH3 (notch receptor 3)
- PHGDH (phosphoglycerate dehydrogenase)
- PLAUR (plasminogen activator, urokinase receptor)
- PLS3 (plastin 3)
- PYHIN1 (pyrin and HIN domain family member 1)
- RFLNB (refilin B)
- SERPINE1 (serpin family E member 1)
- SRPX2 (sushi repeat containing protein X-linked 2)
- VSTM4 (V-set and transmembrane domain containing 4)
- ZEB2 (zinc finger E-box binding homeobox 2)

Study: PMC7471622
